Set: SK-MEL-5
Species: Homo sapiens
Database: Harmonizome dataset COSMIC Cell Line Gene Mutation Profiles
Description: Human caucasian skin melanoma cell line; established from a 24 year old Caucasian female. Derived from: axillary node. (BRENDA Tissue and Enzyme Source Ontology, BTO_0002134)
Set type: cell line
Association: gene-cell line associations by mutation of gene in cell line
Measurement: gene mutation by data aggregation

Genes (732):
SLC22A25, RICTOR, ANO2, ERGIC1, NR0B2, ENDOG, NECAB1, ZNF43, DGKB, SLC8A3, DHRS7C, LRRC2, ITGB2, MYH3, RAP1GAP, INSRR, CALB1, PLCB1, TESPA1, ZNF76, EZH1, APOL1, MUC5AC, SCN10A, ZSCAN5DP,
SEZ6, TJP1, DNM3, COL5A1, PDLIM7, BAZ2A, SERGEF, CR2, RIMS1, FAT2, SPATA31A6, BRSK1, SMAD1, RGL1, ZNF169, PIK3CB, SPAG9, RSRC1, IFT56, OPLAH, PAK5, FBN1, DSEL, FST, BTBD17,
TTC17, NUMA1, ESYT1, RETREG3, SORBS2, HEATR1, YJU2B, CCDC141, HMCN1, FAM47B, TPSD1, SNAI3, HYDIN, LY9, DYSF, CHST2, RAB23, SALL1, TSSC4, TPTE2, S100PBP, SACK1F, MFN1, CDS2, STRADA,
BRINP2, SULT1E1, PLXNA2, MAG, TMEM101, CDHR2, ATP12A, CCDC62, SMOC1, YLPM1, OR51Q1, SLC5A7, CD86, KIF9, RTF1, CFHR4, AGR3, FRMPD2, NKX3-1, GPR153, PKHD1L1, CENPF, KCTD9, PCLO, WDFY3,
FOXI2, SACK1C, SETD2, MAGEA3, RUFY3, TMC2, ALAS2, GALNT10, PDZD2, MYH1, CATSPERD, CER1, WBP1L, CD40, OTUD7A, ADAM18, COL5A3, LMLN, CD1A, AFG2A, PTPRF, XAB2, THAP6, TUBB3, IL4I1,
NFIC, ADD2, TEX10, CHAT, SPATA21, GNB2, ARRB1, FAM13C, PRRC2A, NTRK2, CASP6, STAU1, MAP2K6, FBXW10B, ASXL3, CDH23, OR4M2, BBOX1, PEAR1, CLEC17A, EXOC3L4, ADAMTS7, RP1, ZNF283, MYO15A,
CSTF3, NES, POTEC, ACACB, SCN4A, RUNDC3B, SPATA24, AVEN, OR2A2, TKTL1, ME3, ITGBL1, ADAMTSL1, CASKIN2, SEMG2, EXPH5, PRTN3, EPHA1, ATP8B3, UTP6, ILF3, PAPPA2, PLG, ACTBL2, POLDIP3,
FLG, CLCNKB, GALNT14, NRAP, CRLF3, TRPM6, ATP7B, ORC1, LRP1B, MYO9B, DOCK3, DIDO1, AGAP5, VWA2, NMNAT2, PLPP7, ANKRD62, CD1D, PLXNA4, IGSF1, ABRA, OTOGL, OR10T2, ATF7IP2, SLC24A4,
ADAM22, ELN, KCNAB1, DAO, PYHIN1, FAM135B, ANKRD55, USH2A, RAD54L2, SPHKAP, ATP8A2, NDST4, IPCEF1, INPP5E, PPP6R1, OR10A4, THSD7B, OR10J1, ADAMTS8, MUC16, APOA4, VN1R4, DLK1, MUC12, ABCG4,
ESF1, AMOT, MARCHF1, PDE6C, PML, KLK8, PDPR, MCCC2, MRPL45, HBG1, EPS15L1, GREB1, SNX11, DNASE1L3, HLA-C, MPHOSPH8, EP400, STT3A, NOMO3, F11R, CLMN, CNTN4, SDK2, DHRS1, ADAM7,
MYO6, KMT2D, PEAK1, PPP1R26, PILRA, NAV3, ZNF165, LCE3E, WASH4P, CASR, LIMCH1, BRAF, TARS2, LMTK2, FANCI, COL4A1, ZNF324B, TAS2R31, EPGN, BST1, FRG2C, TRPV3, LPA, EOGT, CEP57L1,
USP24, RSKR, ZC3H12D, NRXN3, RAD9A, OTUD7B, GPR84, LMTK3, SRP68, S1PR4, LTA4H, ZNF250, RBP5, RGPD4, MPC2, KLHL29, SELPLG, CPD, GSE1, ILDR1, SPEF2, ZNF852, CSNK2A1, KIF13A, POFUT1,
DCUN1D2, NEK10, OR10A7, SVOPL, RPGR, TTN, KPRP, LRP1, PSD4, ELP5, CYP11B2, NLGN1, WEE2, OR2T10, AGXT2, SEC16B, ARMC5, KDR, SRRM4, LGSN, AOAH, IDE, AFMID, MUSK, RPRD2,
URB2, CREB3L4, SCAPER, LYVE1, SLC9A2, FREM1, RLF, LILRB1, MAGED1, TUBA4A, PNLIP, OR1E2, SLC23A3, C4B, LRP8, DNAH5, F2RL1, SLC22A7, PIWIL3, TENM1, FAT3, USH1G, ZNF646, NCR1, ADAM12,
TRIM15, STMN2, ATP1A4, MED25, CRISP2, KIF3B, KRT12, BMP5, CNTNAP5, GPATCH8, PDE3A, TSHZ2, TMIGD1, SLC22A17, BRD3, PRAMEF4, DCHS1, GUCY1A2, SCN2A, UAP1L1, AREL1, PMFBP1, SETD3, ERCC2, MED13L,
PCBP3, PLCB2, GPR132, PWP2, LCT, ACSS2, LGALS9, DNAH6, LIPE, PRDM6, NPR2, UNC5A, PKP1, NPY5R, OR1Q1, CLDN1, EYS, SENP8, C2CD5, FER1L6, ZNF420, KIAA1217, VPS41, MGAT5B, KCNH7,
APOBEC4, BIRC6, C8A, IMMT, KRT8P11, ENO4, OLA1, STAP1, MAOB, APC, SMG1, CFAP52, CLEC4F, PTPRB, OSTN, NPHP1, AHNAK2, ADAM28, OR10A3, ATG13, RHCE, MAGEC1, MYH2, TMC5, TFPI2,
TGM3, CPN2, MEST, MYMK, NFATC4, HAS2, DNAH17, HERC1, MMP1, CAPN9, TBC1D21, LMAN2L, RBM23, PPEF2, NEK5, STARD3, OR52B4, MZF1, ADAM32, SPTA1, PTK6, PCNT, GRID1, JPH4, FPR1,
TFIP11, JCAD, CNBD1, DRC4, KCNV1, BEND5, TMEM86A, WDR6, KPNB1, HHAT, INPP5F, IL1RAP, KY, ZNF99, DNAH1, CYP21A2, SNX9, RPS6KA6, SP2, FLG2, ZFHX2, SLC6A20, OR1J4, MAP3K2, DCUN1D3,
DNER, WIPF2, MGAT3, ENAM, FLNC, KALRN, SLC49A3, DCHS2, TNS2, CFAP44, OGDH, DNAH11, ZDBF2, SH2D7, TCAF2, GABRP, FOXN3, TNP2, CLEC18B, CCND1, IL36R, PRPF40B, FGF7, TMEM132D, ADGRL2,
DHCR7, FCRL3, SNX15, PCDHGC4, UTRN, SHANK2, ARMC10, TAS2R43, PCDHB8, MDN1, SASH3, TMC7, CNTNAP2, ERV3-1, ACSM5, EVC2, VEPH1, GPA33, OR11L1, CHGB, OBSCN, SFXN3, SPP1, ANKRD35, LCA5,
POT1, ELMO1, CSMD2, NUAK2, KRT33B, COBL, IQSEC1, VPS13C, ACSM3, C7, ANK3, PSD, CRAMP1, SLC6A16, CYP3A43, FAM180A, LIG3, SEC62, NIN, CMKLR1, ZNF569, UBQLNL, TET3, CHRM2, GON4L,
CHRNG, NFATC2IP, AKAP4, GCN1, AMPH, ADAMTS15, CD109, PPM1L, KRT25, ITGAX, PDZD8, EYA3, FBXL13, TTI1, FMO6P, PEPD, PCDH15, CIT, LY6H, PLCD4, TAS2R46, RAD21L1, PRDM14, PRPF31, GAL3ST1,
MUC5B, CAPN8, MYCBP2, MYT1, ANKLE1, BBS2, DMBT1, SPATA7, AIRE, CCDC33, ZFP64, OR4C6, TCOF1, IPO9, ANK2, ARHGAP36, PLEC, CTC1, SLC16A3, ULK1, ALDH16A1, SART1, SPOCD1, PDZK1, ABCG8,
ADAM2, TSPAN17, KNDC1, GABRA2, COL4A3, DUOXA1, PHRF1, KBTBD12, CR1, OR51B5, ALDH4A1, RSPH6A, SLC35F4, MYH13, VWC2L, COL20A1, ZNF334, SI, PTAR1, DMXL2, BANP, MYO1G, SUSD1, ZFP36L2, ATP2A1,
EVI2B, SYT4, KIAA1671, GTF3C1, FOXG1, WDR72, MCMBP, FREM3, PTPRT, CLEC12A, PDE4DIP, ADAMTS19, NPFFR2, MPP7, ZNF319, SMARCA4, SCN11A, MTMR4, NLRP1, ENPP7, CNR2, ACAD10, KEL, KSR2, POTEF,
SIM1, CYP4F11, ZNF527, PGLYRP4, RARS1, CYP2C19, TMEM92, STEAP3, NLGN4X, XIRP2, LPGAT1, COG5, RFX6, BDNF, GNPTG, NSD2, ERBB2, TMEM222, VEZF1, CCDC61, DTL, RPP30, DNTT, RYR1, RCBTB2,
OR51B6, IMPDH1, ATOSA, DHRS4L2, SDR42E1, TXNDC15, MAGI2, OR5K2, DSP, KLHL5, ADCY9, DHX57, XIRP1, HNF1B, CDH6, COL17A1, IDO1, WDR25, MYH8, FNBP1, TLL1, NR2C1, EHBP1, CYLC1, HLA-DRB5,
C4A, SLC28A1, RANBP2, BCS1L, DEFB133, SPOCK3, PACSIN3, TSN, TMEM225, CDH9, AFF2, TET2, PRKD1, TGM5, LAMA2, TUBB7P, ST6GAL2, P3H2, CHRNB3, STX19, JADE1, LRRC8E, ANKS1A, ERP44, TRIM69,
RD3, NSUN5P2, OBP2A, PPP1R21, PIK3C2A, ANKMY1, FBXL7
